Fatty Acid Elongation in Mitochondria
Homo sapiens, SMPDB, Enrichment Map gene sets

Identifier: SMP0000054

Genes (7):
- ACAA2 (acetyl-CoA acyltransferase 2)
- ECHS1 (enoyl-CoA hydratase, short chain 1)
- HADHA (hydroxyacyl-CoA dehydrogenase trifunctional multienzyme complex subunit alpha)
- HADHB (hydroxyacyl-CoA dehydrogenase trifunctional multienzyme complex subunit beta)
- HSD17B10 (hydroxysteroid 17-beta dehydrogenase 10)
- MECR (mitochondrial trans-2-enoyl-CoA reductase)
- PPT1 (palmitoyl-protein thioesterase 1)
